nucleosome organization
Sus scrofa, Gene Ontology annotations

A process that is carried out at the cellular level which results in the assembly, arrangement of constituent parts, or disassembly of one or more nucleosomes.

Identifier: GO:0034728
Synonyms: nucleosome organisation
Parent terms: is a chromatin remodeling; is a protein-DNA complex organization
Child terms with annotated genes: nucleosome assembly (44); nucleosome disassembly (8)
Aspect: biological process
Evidence codes: IBA biological aspect of ancestor; IEA electronic annotation

Genes annotated directly (5):
- SUPT16H (SPT16 homolog, facilitates chromatin remodeling subunit): involved in, IEA
- MCM3AP (minichromosome maintenance complex component 3 associated protein): involved in, IEA
- SETD2 (SET domain containing 2, histone lysine methyltransferase): involved in, IEA
- CHD2 (chromodomain helicase DNA binding protein 2): involved in, IBA
- SUPT6H (SPT6 homolog, histone chaperone and transcription elongation factor): involved in, IBA

Further genes annotated to more specific terms (50):
- TSPYL2 (TSPY like 2)
- NAP1L2 (nucleosome assembly protein 1 like 2)
- KAT6B (lysine acetyltransferase 6B)
- TSPYL5 (TSPY like 5)
- H1-0 (H1.0 linker histone)
- H1-6 (H1.6 linker histone, cluster member)
- NPM1 (nucleophosmin 1)
- LOC106506652 (putative testis-specific Y-encoded-like protein 3)
- TNP1 (transition protein 1)
- SOX9 (SRY-box transcription factor 9)
- NAP1L3 (nucleosome assembly protein 1 like 3)
- TSPYL1 (TSPY like 1)
- NEFH (neurofilament heavy chain)
- ATAD2B (ATPase family AAA domain containing 2B)
- A0A8W4FCQ5
- ATAD2 (ATPase family AAA domain containing 2)
- CHRAC1 (chromatin accessibility complex subunit 1)
- TSPYL4 (TSPY like 4)
- SHPRH (SNF2 histone linker PHD RING helicase)
- SART3 (spliceosome associated factor 3, U4/U6 recycling protein)
- NAA60 (N-alpha-acetyltransferase 60, NatF catalytic subunit)
- RSF1 (remodeling and spacing factor 1)
- A0A287BC38
- SSRP1 (structure specific recognition protein 1)
- SMARCA5 (SWI/SNF related, matrix associated, actin dependent regulator of chromatin, subfamily a, member 5)
- H2AC25 (H2A clustered histone 25)
- MPO (myeloperoxidase)
- A0A287A7T3
- HMGB1 (high mobility group box 1)
- PADI4 (peptidyl arginine deiminase 4)
- KAT6A (lysine acetyltransferase 6A)
- NAP1L4 (nucleosome assembly protein 1 like 4)
- NAP1L1 (nucleosome assembly protein 1 like 1)
- MACROH2A2 (macroH2A.2 histone)
- A0A5G2QK72
- H3C14 (H3 clustered histone 14)
- SPTY2D1 (SPT2 chromatin protein domain containing 1)
- HP1BP3 (heterochromatin protein 1 binding protein 3)
- P62802
- MACROH2A1 (macroH2A.1 histone)
- HMGB2 (high mobility group box 2)
- A0A8W4FG93
- GRWD1 (glutamate rich WD repeat containing 1)
- CHAF1A (chromatin assembly factor 1 subunit A)
- H1-3 (H1.3 linker histone, cluster member)
- CHAF1B (chromatin assembly factor 1 subunit B)
- POLE3 (DNA polymerase epsilon 3, accessory subunit)
- SET (SET nuclear proto-oncogene)
- H1-10 (H1.10 linker histone)
- H1-8 (H1.8 linker histone)
